Relations of Homo sapiens LPCAT1 in curated interaction databases, through Pathway Commons

LPCAT1 interacts with AAR2 (BioGRID) [PMID 28515276]; ACBD4 (BioGRID) [PMID 35271311]; ADCK2 (IntAct/BioGRID) [PMID 32707033]; ADIPOR2 (BioGRID) [PMID 35993436]; AMFR (BioGRID) [PMID 32614325]; ANPEP (BioGRID) [PMID 34709727]; APEX1 (BioGRID) [PMID 28986522]; ARAF (BioGRID) [PMID 34017080]; ATP2A1 (BioGRID) [PMID 34079125]; ATXN3 (BioGRID) [PMID 29111377]; AUP1 (BioGRID) [PMID 21857022]; BBS2 (BioGRID) [PMID 26186194]; BCAP31 (BioGRID) [PMID 34079125]; BRD1 (BioGRID) [PMID 31753913]; BTRC (BioGRID) [PMID 21068446]; CAV1 (BioGRID) [PMID 34079125]; CCNF (BioGRID) [PMID 36114006]; CDC34 (BioGRID) [PMID 29564676]; CDC42 (BioGRID) [PMID 31871319]; CDK20 (IntAct/BioGRID) [PMID 32707033]; CFTR (IntAct/BioGRID) [PMID 26618866, 36012204]; CLPP (BioGRID) [PMID 32628020]; COQ8A (IntAct/BioGRID) [PMID 32707033]; CTDP1 (IntAct/BioGRID) [PMID 31240132]; CUL3 (BioGRID) [PMID 35563538].
LPCAT1 interacts with DERL1 (BioGRID) [PMID 34079125]; DIP2A (IntAct/BioGRID) [PMID 26186194, 28514442, 33961781]; DOCK7 (BioGRID) [PMID 26186194]; ECT2 (BioGRID) [PMID 22990118]; EGLN3 (BioGRID) [PMID 26972000]; ELAVL1 (BioGRID) [PMID 19322201]; EPHB2 (IntAct/BioGRID) [PMID 35384245]; ESR1 (IntAct) [PMID 25604459]; ESR2 (BioGRID) [PMID 29509190]; FAF2 (BioGRID) [PMID 22939629]; FAS (BioGRID) [PMID 34917906]; FBXW7 (BioGRID) [PMID 33658012]; FGFR3 (IntAct/BioGRID) [PMID 35384245]; FHIP1A (IntAct) [PMID 34882091]; GJD3 (BioGRID) [PMID 34079125]; GLB1 (BioGRID) [PMID 35271311]; GPR182 (BioGRID) [PMID 33961781]; GRK6 (IntAct/BioGRID) [PMID 32707033]; GSK3B (BioGRID) [PMID 21068446]; HIPK4 (IntAct/BioGRID) [PMID 23602568]; HNRNPH1 (BioGRID) [PMID 26760575]; HRAS (IntAct) [PMID 30194290]; HSCB (IntAct/BioGRID) [PMID 28380382]; HSD17B11 (BioGRID) [PMID 34079125]; HSPA1A (BioGRID) [PMID 32687490].
LPCAT1 interacts with HSPA1B (BioGRID) [PMID 32687490]; HSPA7 (BioGRID) [PMID 32687490]; HSPA8 (BioGRID) [PMID 32687490]; ILF3 (BioGRID) [PMID 22939629]; ILK (IntAct/BioGRID) [PMID 23455922, 32707033]; KIF23 (BioGRID) [PMID 31586073]; KLRD1 (BioGRID) [PMID 33961781]; KRAS (IntAct/BioGRID) [PMID 30194290]; LAMTOR3 (BioGRID) [PMID 22939629]; LMBR1L (BioGRID) [PMID 31073040]; LRRK2 (IntAct) [PMID 31046837]; MAP2K7 (IntAct/BioGRID) [PMID 32707033]; MAP3K15 (BioGRID) [PMID 24981860]; MAPK4 (IntAct/BioGRID) [PMID 32707033]; MAPT (IntAct) [PMID 35063084]; MARCHF4 (BioGRID) [PMID 32614325]; MDC1 (BioGRID) [PMID 22990118]; MFSD4A (BioGRID) [PMID 33961781]; MSTO1 (IntAct/BioGRID) [PMID 26186194, 28514442, 33961781]; MTR (IntAct/BioGRID) [PMID 28514442]; NEK7 (IntAct/BioGRID) [PMID 32707033]; NF2 (BioGRID) [PMID 26549023]; NR3C1 (BioGRID) [PMID 31182584]; NRAS (IntAct) [PMID 30194290]; NRBP2 (IntAct/BioGRID) [PMID 32707033].
LPCAT1 interacts with NTRK1 (IntAct/BioGRID) [PMID 25921289, 35384245]; NUDCD2 (BioGRID) [PMID 32665550]; OGT (BioGRID) [PMID 32994395]; OTULIN (BioGRID) [PMID 36398858]; OTULINL (BioGRID) [PMID 31056421]; PARS2 (BioGRID) [PMID 33961781]; PCK1 (BioGRID) [PMID 21726808]; PEX3 (BioGRID) [PMID 34079125]; PEX6 (BioGRID) [PMID 33961781]; PKN3 (IntAct/BioGRID) [PMID 32707033]; PLEKHA4 (BioGRID) [PMID 31091453]; POMK (IntAct/BioGRID) [PMID 32707033]; PRKN (BioGRID) [PMID 35509820]; PSKH2 (IntAct/BioGRID) [PMID 32707033]; RAC1 (BioGRID) [PMID 31871319]; RAMP3 (BioGRID) [PMID 33961781]; REEP5 (BioGRID) [PMID 34079125]; RHOA (BioGRID) [PMID 31871319]; RHOB (BioGRID) [PMID 31871319]; RHOC (BioGRID) [PMID 31871319]; RHOD (BioGRID) [PMID 31871319]; RHOF (BioGRID) [PMID 31871319]; RHOG (BioGRID) [PMID 31871319]; RHOJ (BioGRID) [PMID 31871319]; RHOU (BioGRID) [PMID 31871319].
LPCAT1 interacts with RIGI (BioGRID) [PMID 32513696]; RIPK4 (IntAct/BioGRID) [PMID 26972000]; RNF4 (BioGRID) [PMID 29180619]; RPN1 (BioGRID) [PMID 34079125]; RPN2 (BioGRID) [PMID 34079125]; RPS6KL1 (IntAct/BioGRID) [PMID 32707033]; SAP25 (BioGRID) [PMID 16449650]; SEC62 (BioGRID) [PMID 34079125]; SLC16A11 (IntAct) [PMID 28666119]; SLC27A2 (IntAct/BioGRID) [PMID 26186194, 28514442, 33961781]; SLC7A5 (BioGRID) [PMID 24981860]; SOCS6 (BioGRID) [PMID 28883622]; SPRTN (BioGRID) [PMID 33567341]; SSR1 (BioGRID) [PMID 34079125]; STYK1 (IntAct/BioGRID) [PMID 32707033]; TES (BioGRID) [PMID 28378594]; TMEM216 (IntAct/BioGRID) [PMID 26638075]; TPTE (IntAct/BioGRID) [PMID 28330616]; TRIM25 (BioGRID) [PMID 29117863]; TRIM67 (BioGRID) [PMID 36215168]; TSPAN15 (BioGRID) [PMID 33961781]; VIRMA (BioGRID) [PMID 29507755].